GO term: UTP:glucose-1-phosphate uridylyltransferase activity
Species: Danio rerio
Database: Gene Ontology annotations
Description: Catalysis of the reaction: alpha-D-glucose 1-phosphate + UTP = diphosphate + UDP-D-glucose.
Identifier: GO:0003983
Parent terms: is a UTP-monosaccharide-1-phosphate uridylyltransferase activity
Aspect: molecular function
Evidence codes: IBA biological aspect of ancestor; IEA electronic annotation

Genes annotated directly (2):
- ugp2a (UDP-glucose pyrophosphorylase 2a): enables, IEA; IBA
- ugp2b (UDP-glucose pyrophosphorylase 2b): enables, IEA
